Set: MP_ABNORMAL_EMBRYONIC_HEMATOPOIESIS
Species: Mus musculus
Database: MSigDB 2026.2.Mm, Mammalian Phenotype Ontology
Description: anomaly in the development of primarily large, nucleated erythroblasts as well as some megakaryocytes and primitive macrophages that circulate in the embryonic and extraembryonic tissues, and which occurs in blood islands in the yolk sac from E7-E11 in the mouse and through 10 weeks in humans
Exact source: MP:0003396

Members (56):
Abcb10, Tmod3, Tsc2, Myb, Lmo2, Zfpm1, Myc, Tgfbr2, Rapgef2, Ubc, Cdx4, Gt(ROSA)26Sor, Gata1, Gfi1b, Adar, Lfng, Zfp36l1, Alas2, Ldb1, Pdgfrb, Cbfb, Klf6, Zfat, Ebp, Ncoa6,
Erg, Tal1, Etv2, Rnh1, Cdx1, Rpl38, Birc6, Plcg1, Tgfb1, Hus1, Gata2, Elp1, Eng, Wbp1l, Tfrc, Sox17, Dennd1a, Ddrgk1, Fen1, Zfp36l2, Brd1, Npm1, Casp8, Nkx2-5, Jak2,
Runx1, Socs3, Smad5, Itga2b, Med24, Pofut2
